Cell type: T cell, Ovarian cortex, Ovarian Cancer
Species: Homo sapiens
Database: CellMarker 2.0
Cell Ontology: CL:0000084
Papers: Single-cell transcriptomes reveal heterogeneity of high-grade serous ovarian carcinoma. Clinical and translational medicine 2021 (PMID 34459128)
Tissue: Ovarian cortex
Condition: Ovarian Cancer

Marker genes (3):
- CD2 (CD2 molecule): review (PMID 34459128)
- CD3E (CD3 epsilon subunit of T-cell receptor complex): review (PMID 34459128)
- CD8A (CD8 subunit alpha): review (PMID 34459128)
